# Quadriplegia

Organism: Homo sapiens
Source: DisGeNET, all sources
Class: Disease or Syndrome

Score 0.3 or more (2):
TBCD, PMP22

Score 0.1 to 0.3 (28):
ARSA, CACNA1S, DPYD, FGFR1, GABRA3, KRAS, MC2R, MECP2, PRF1, PRPS1, ALDH18A1, SLC6A3, STAR, AIFM1, BCAP31, TFG, TXNRD2, PNKP, NNT, TRAPPC2L, MRAP, KCNT1, ALS2, IRF2BPL, NADK2,
ARX, NHLRC2, KCNJ18

Score below 0.1, mostly text-mined (27):
- AR (androgen receptor)
- TP63 (tumor protein p63)
- IS1 (Adolescent idiopathic scoliosis)
- ALDH3A2 (aldehyde dehydrogenase 3 family member A2)
- APOE (apolipoprotein E)
- COL4A1 (collagen type IV alpha 1 chain)
- F5 (coagulation factor V)
- IGFALS (insulin like growth factor binding protein acid labile subunit)
- IL4 (interleukin 4)
- MTHFR (methylenetetrahydrofolate reductase)
- FXYD1 (FXYD domain containing ion transport regulator 1)
- PLP1 (proteolipid protein 1)
- RANBP2 (RAN binding protein 2)
- RPE (ribulose-5-phosphate-3-epimerase)
- SCT (secretin)
- SOD1 (superoxide dismutase 1)
- TNF (tumor necrosis factor)
- TYMS (thymidylate synthetase)
- UCP2 (uncoupling protein 2)
- EOS (eosinophilia, familial)
- LDB1 (LIM domain binding 1)
- CLOCK (clock circadian regulator)
- REM1 (RRAD and GEM like GTPase 1)
- PYCARD (PYD and CARD domain containing)
- SOST (sclerostin)
- CPAP (centrosome assembly and centriole elongation protein)
- PERCC1 (proline and glutamate rich with coiled coil 1)

UMLS: C0034372
